cochlear outer hair cell electromotile response
Danio rerio, Gene Ontology annotations

A rapid, force generating length change of an outer hair cell in response to electrical stimulation. This occurs naturally as during hearing where it serves a source of mechanical amplification.

Identifier: GO:0099129
Parent terms: is a actin-mediated cell contraction
Aspect: biological process
Evidence codes: IDA direct assay

Shown not to apply (1):
- slc26a5 (solute carrier family 26 member 5): involved in, IDA PMID:17272340
